glycerol degradation
Homo sapiens, HumanCyc, ConsensusPathDB

Genes (5):
- GK (glycerol kinase)
- GK5 (glycerol kinase 5)
- GPD2 (glycerol-3-phosphate dehydrogenase 2)
- GK2 (glycerol kinase 2)
- GK3 (glycerol kinase 3)
